# Fibrous crescent

Organism: Homo sapiens
Source: Human Phenotype Ontology gene annotations

A type of glomerular crescent characterized by extracapillary fibrosis composed of greater than 75% matrix and of less than 25% cells with or without fibrin, usually associated with disruption of Bowman's capsule and involving over 10% of the capsular circumference.

Genes with this phenotype in their diseases (2):
- DGKE (diacylglycerol kinase epsilon): Immunoglobulin-mediated membranoproliferative glomerulonephritis (ORPHA:329903, occasional)
- PLD4 (phospholipase D family member 4): Systemic Lupus Erythematosus 18 (OMIM:621369, 1/1)

Identifier: HP:0033319
Parent terms: is a Glomerular crescent formation
